Transcription factor: OTX2 (orthodenticle homeobox 2)
Species: Homo sapiens
Database: ChEA3 tissue library, skin
Content: genes co-expressed with the factor in samples of this tissue

Co-expressed genes (300):
VRTN, CENPVL1, RP11-141O19.1, USP44, NMRK2, SYT6, ZSCAN10, ZIC2, JPH4, RIMS4, YBX2, ZFP42, ZIC5, CRIP3, ZIC3, CCDC92B, GABRB3, LIN28B, SNRPN, UNC5D, CNMD, NR6A1, UCMA, POLR3G, CAMKV,
RCOR2, LIN28A, GAL3ST3, KIF1A, PHC1, PROKR1, APELA, MSX2P1, ADD2, TAFA4, ALPL, PHC1P1, CRYGEP, CLDN6, SALL4, SEPHS1, ZDHHC19, SINHCAF, BNIP3P9, JPH3, GALNT17, PODXL, CHST4, CRIPTO, SLC7A3,
RP1-302G2.5, GRID2, ARID3B, UGP2, PDYN, RP11-554D14.2, FEZF1, PHF21B, SCN4A, LRFN2, FAM163B, KLHDC7A, CNTNAP2, COL26A1, DAZL, NKAIN1, IGLON5, NLGN4X, ANOS1, TERF1, PABPC1L2B, TRIM71, N4BP3, KCNG3, TUNAR,
LY6L, LHFPL4, SYT3, C19orf84, ENTREP2, CACNG5, PDZD4, LL0XNC01-16G2.1, ZDHHC22, FGFR4, GABRA5, MSH2, GRIK5, AASS, LARP7, EPHA8, BEND4, CECR2, TMEFF1, CBX2, GH2, SLC2A3, GET1P1, L1TD1, UNC13A,
CHST8, C16orf96, SALL2, KLKB1, ITLN2, GPC4, FAM131B, PRKCG, ANKRD24, KIF5C, LRRN1, ACVR2B, AMBP, KLHL23, SYNDIG1L, ATP1A2, PDE9A, KIRREL2, C13orf42, VWDE, HES3, DNMT3B, RP11-392E22.3, SCG3, NLN,
CD24, SMPDL3B, RBPMS2, RAB3C, TMEM132B, PTPN5, PRSS46P, EPHA1, ADCYAP1R1, TBX22, RAB17, NIPSNAP1, MCRIP2P1, FIMP1, ECEL1P1, GLDC, RASL11B, PSIP1, B3GNT7, LRRC3B, HRH3, NNAT, HTR7, PROM1, PRSS50,
SLC16A1, PIPOX, RP5-1155K23.4, HTR1A, IGSF1, JARID2, LAPTM4B, IGSF21, DGKK, IGF2BP1, DPPA4, SCAMP5, RNF2P1, TACR3, RND2, GDF3, FZD5, PALM3, VASH2, MFSD6L, ADCY5, PRSS44P, HCN4, CACNA2D2, PRDM14,
STRBP, SYT4, CHST13, IGF2BP3, DPEP3, PROKR2, ENHO, CUZD1, EIF4E1B, CENPVL3, IGFBP2, TMEM82, LINGO1, PLPPR3, ROR1, CRABP1, SNAI3, GPR19, CD200, OGDHL, ANKRD18CP, CBS, PRM1, CYP2S1, TET1,
KDR, MT1H, MAGEL2, KCNK5, RP11-420K14.3, MSANTD3-TMEFF1, NAP1L3, DPYSL3, TMEM178B, FRAS1, UGT3A2, MYCLP1, LPCAT1, GHRHR, LARGE2, NUDT10, FGFBP3, PVALB, PIM2, HLA-DPB2, JADE1, TSPAN33, CACNA1I, AF165138.7, ABCB10P1,
FAM220CP, TNNI3, ADRA2B, LCK, CELSR3, SYT1, NFE2L3, HTR2C, BHLHA9, FREM2, RAB11FIP4, AIF1L, STK26, ATP1A3, TCF15, ADCY2, CALB1, PLA2G3, KCTD8, PRSS45P, FAM169A, KCNH2, KCNQ2, LRRC37A12P, TCEAL5,
KIF26A, RIMS3, ADGRL1, KDM1A, ERBB2, SYT2, NLGN3, IL17RD, ANKRD34B, CGN, ZNF589, GPR20, JAKMIP2, NUP210, USP9X, PRR36, CTD-2561J22.2, GFPT2, TDRP, SELENOV, RPL39L, ALPK3, MMP25, B3GALT5, TEK,
GPC2, SLC29A1, SFRP1, PPP1R17, RP11-255A11.4, CACNG7, ZNF423, CCDC177, RP11-240B13.2, WNK3, FIGNL2, TEX15, LRRK1, ERVMER34-1, TRIM24, PNMA3, SULT4A1, TUBB2B, SOX2, ADAMTS20, CENPV, LA16C-349E11.1, FZD7, IQGAP2, FXYD7
